muscle cell cellular homeostasis
Danio rerio, FishEnrichr library Phenotype GeneRIF

Set type: genes linked to the term through PubMed papers that mention both

Genes (9):
erbb2, fhl1b, foxo1a, gpc4, hspb7, nrg1, ppp3ca, smyd1a, trim63a
